Organism: Danio rerio
Source: FishEnrichr library GO Biological Process GeneRIF
Set type: genes linked to the term through PubMed papers that mention both

Genes (9):
- ddx39ab (DExD-box helicase 39Ab)
- dusp6 (dual specificity phosphatase 6)
- hspb7 (heat shock protein family B (small) member 7)
- nr2f1a (nuclear receptor subfamily 2, group F, member 1a)
- smyd1a (SET and MYND domain containing 1a)
- tbx5a (T-box transcription factor 5a)
- vegfaa (vascular endothelial growth factor Aa)
- wwtr1 (WW domain containing transcription regulator 1)
- zbtb16a (zinc finger and BTB domain containing 16a)

Gene list: cardiac muscle cell development (GO:0055013)
